Organism: Drosophila melanogaster
Source: Alliance of Genome Resources disease annotations
Evidence codes: IEA electronic annotation

Associated genes (1):
- mrj (mrj): implicated via orthology, IEA based on DNAJB2 (Hsa)

Disease: autosomal recessive distal hereditary motor neuronopathy 5
An autosomal recessive distal hereditary motor neuronopathy characterized by young adult onset of slowly progressive distal muscle weakness and atrophy resulting in gait impairment and loss of reflexes that has material basis in homozygous or compound heterozygous mutation in DNAJB2 on 2q35.
Identifier: DOID:0111214
Synonyms: autosomal recessive distal hereditary motor neuropathy 5; autosomal recessive distal spinal muscular atrophy 5; autosomal recessive distal spinal muscular atrophy type 5; distal spinal muscular atrophy type 5; DSMA5; HMNR5
Parent terms: is a autosomal recessive distal hereditary motor neuronopathy
